# MAPK7 (mitogen-activated protein kinase 7)

Organism: Homo sapiens
Source: KEA3, STRING.bind library
Content: physical partners from STRING

Interacting proteins (70):
PRTG, RAC1, PTPDC1, SDK2, A1BG-AS1, KRAS, PPP2CB, LRRK2, PPP2CA, PSPN, RRAS2, RAP1A, RAF1, MAPKAPK2, RAP1B, SPEG, MAP2K3, CDKN3, PFDN4, MEF2A, PEA15, ARAF, PFDN5, GFRA1, MAP2K6,
RAC3, GDNF, PFDN6, CDK13, NRTN, PRKCZ, TRIO, DSG1, BCL2L11, OBSCN, CDC42, MAP2K1, MAP2K5, GFRA2, HRAS, RAC2, DUSP1, RET, MAPKAPK3, MAP2K2, JUP, GAPDH, IGDCC4, CDC14A, DUSP23,
MAPKAPK5, BRAF, MEF2B, CDK12, CDK1, CDC14B, PML, NRAS, LRRK1, GFRA4, GFRA3, ARTN, VBP1, DSC1, LAMTOR3, PFDN2, PFDN1, MEF2C, MAPK1, MEF2D
